perfosfamide
Homo sapiens, Harmonizome dataset CTD Gene-Chemical Interactions

Link: http://ctdbase.org/detail.go?type=chem&acc=C011272
Set type: chemical
Association: gene-chemical associations by manual literature curation
Measurement: association by literature curation

Genes (17):
AGT, AIFM1, AKR1B10, ALDH1A1, ALDH1A2, ALDH1B1, ALDH2, ALDH3A1, BAX, CASP3, CASP9, CDKN1A, ENDOG, EPAS1, FASLG, HIF1A, TAP1
